# Champagne cork sign

Organism: Homo sapiens
Source: Human Phenotype Ontology gene annotations

Characteristic appearance of the chest and abdomen in the sagittal view on prenatal ultrasound when the chest is small and the abdomen protruding.

Genes with this phenotype in their diseases (1):
- FGFR3 (fibroblast growth factor receptor 3): thanatophoric dysplasia type 1 (OMIM:187600, 1/1)

Identifier: HP:0034226
Parent terms: is a Abnormal fetal skeletal morphology
